decreased B-1b cell number
Mus musculus, Mouse Genome Informatics, Mammalian Phenotype annotations of single-gene genotypes

reduced number of the B-1 B cell subset not bearing the CD5 surface marker, but having other phenotypic attributes of a B-1 B cell

Identifier: MP:0008170
Synonyms: decreased number of B-1b cells; reduced B-1b cell number
Parent terms: is a decreased B-1 B cell number; is a abnormal B-1b B cell morphology
Child terms with annotated genes: absent B-1b cells (2)

Genes whose perturbation gives this phenotype (12):
- Bcl3 (B cell leukemia/lymphoma 3): Bcl3<m1Btlr>/Bcl3<m1Btlr>; Bcl3<m1Btlr>/Bcl3<+>
- Ptprc (protein tyrosine phosphatase receptor type C): Ptprc<M6Btlr>/Ptprc<M6Btlr>; Ptprc<M10Btlr>/Ptprc<M10Btlr>
- Pax5 (paired box 5): Pax5<m2Btlr>/Pax5<m2Btlr>; Pax5<m2Btlr>/Pax5<+>
- Atp11c (ATPase, class VI, type 11C): Atp11c<ambr>/Y PMID:21423173
- Tlr8 (toll-like receptor 8): Tlr8<tm1Vlcg>/Tlr8<tm1Vlcg> PMID:20811154
- Nlrp1a (NLR family, pyrin domain containing 1A): Nlrp1a<m1Btlr>/Nlrp1a<m1Btlr>
- Nedd9 (neural precursor cell expressed, developmentally down-regulated gene 9): Nedd9<m1Btlr>/Nedd9<m1Btlr>
- Dock2 (dedicator of cyto-kinesis 2): Dock2<m10Btlr>/Dock2<m10Btlr>
- Pik3r1 (phosphoinositide-3-kinase regulatory subunit 1): Pik3r1<M2Btlr>/Pik3r1<+>
- Zeb1 (zinc finger E-box binding homeobox 1): Zeb1<m1Btlr>/Zeb1<m1Btlr> PMID:22761313
- Ikzf1 (IKAROS family zinc finger 1): Ikzf1<tm1Kast>/Ikzf1<tm1Kast> PMID:11870616; Ikzf1<tm1.1Smale>/Ikzf1<tm1.1Smale> PMID:24013668
- Igh (immunoglobulin heavy chain complex): Igh<tm2.1Hws>/Igh<tm2.1Hws> PMID:16754718

Further genes annotated to more specific terms (1):
Blnk
